ZNF589 (zinc finger protein 589)
Homo sapiens, ChEA3 tissue library, osteoblast

Content: genes co-expressed with the factor in samples of this tissue

Co-expressed genes (300):
IFT27, DPH7, LRRN2, CCDC154, GBA1LP, POLL, P2RX6, NSUN5P2, RAB24, VARS2, FADS3, NBR2, SETD4, RHOF, ZBTB48, MYL5, INO80B, AC145212.1, CLCN7, DNASE1L2, SLC25A37, DXO, MADCAM1, TRMT2A, GET4,
NSUN5P1, SH3GLB2, NEIL1, CH507-42P11.8, WASH6P, CCDC78, RABL2B, ZGLP1, DYNLT4, ACAD8, TSNAXIP1, CTNS, ZFTRAF1, RECQL5, RBCK1, MICALL2, FBXL8, TMUB2, PKD1P1, SLC33A2, ABCD4, WASH2P, KHDC4, PCSK1N, AP1G2,
DMRTA2, CATSPERQ, YJEFN3, RP11-309L24.4, GLI4, LOC440461, THTPA, FAM157A, HAGHL, SLC29A1, TMIE, WRAP73, AC234582.1, AMDHD2, EME2, JAG2, AKAP8L, MTRF1, SNRNP70, MZF1, DMAP1, SGSM3, ZNF76, CDK18, PNKP,
LMNTD2, OGFOD2, GDF15, SPTBN5, GSAP, CDK5RAP3, RP11-536C10.19, CYTH2, KMT5C, LCNL1, ALS2CL, HSD17B3, TMEM42, HSPE1P10, RP11-206L10.2, MTRNR2L4, DCDC2, TP53I13, DNASE1, PILRB, AAAS, TBC1D3L, SNX18P26, MAMDC4, NICN1,
RP11-561C5.4, PCED1A, IDUA, C10orf55, SCRN2, ZNF692, NOXA1, LGALS3BP, RP11-34P13.15, ARMH1, KAT2A, MED15P1, CCS, ILDR2, MCOLN3, MAPK8IP3, TAFAZZIN, PPOX, RSRP1, CTD-2369P2.10, HCN3, BRICD5, SNORC, FBF1, CPSF4,
TCN2, MST1R, ASIC3, TNFRSF10B, AZIN2, MRNIP, MT-ND3, SETD6, FLVCR2, LLNLF-173C4.1, ISCU, TEPSIN, TMEM234, MED15P6, HOOK2, MROH6, CLDN1, GATD1, TMEM150A, SRSF5, AL589743.1, PDK2, NBEAP3, ARHGAP27, RFNG,
IBSP, MAST2, NADSYN1, HDHD3, ZNF316, NXF1, AP000347.2, DTX3, CCDC9B, CPT1B, PLIN4, RHBDF1, FRG1GP, RPSAP11, HLA-DRB5, PHF1, SPP1, GTF2IP20, SCNN1D, DNHD1, TNK2, C11orf71, ANTKMT, CHN1, ACCS,
CHKA, PCSK4, TRIM54, AUP1, TCEA2, KPTN, HAUS7, GDE1, PKD1P6, CPNE7, CHKB, MST1P2, TRADD, FLYWCH1, FRMD5, AC255093.2, ADAM8, PRKRIP1, HDAC10, MTERF2, IKBKB, NDST2, CCNO, RHBDD3, HLA-DRB1,
ECHDC2, MMP11, BCL2L1, MAN2C1, APOL1, CTD-2287O16.1, BDH2, RP11-462H3.2, LIME1, NAT9, DUSP22, PYROXD2, FTH1P7, SNAP25, BTBD19, NPIPA1, FBP1, ABTB1, CH17-5A7.1, RABL2A, UBXN11, SRSF6, TNFSF4, HOXB2, DHX58,
KLK14, GBA1, STAG3L3, MIB2, UPP1, FBXO44, NME3, ANKRD13D, ARGLU1, FAM111A, FCSK, LTB4R, ELMOD3, LRRC61, KIFC2, LCAT, ANKZF1, SLC2A11, GRIN3B, LTB4R2, PFKM, ZNF600, ME3, AC114755.4, TMEM190,
TNFSF18, TUBGCP6, FAM193B, SMPD3, CALCOCO1, RP11-5A19.5, N4BP2L1, PARP9, ZFYVE27, CELF6, PFN4, TOP3B, LENG8, TMEM198, ZNF691, SERPINF2, ATG4B, GALT, PBXIP1, SIRT7, ULK3, RNF44, SH2B1, C3orf62, SPATA18,
NF1P4, HLA-DRB8, RBM22P3, FTH1P20, PCP4L1, HLA-DRB7, PLK3, ZNF444, TMEM198B, WDR45, PIP4P1, YJU2B, PAQR6, CES5AP1, GGCX, WASH3P, RRN3P1, RBPJP7, C5AR1, D2HGDH, RP13-104F24.3, AGAP6, SLC18B1, XAF1, RP11-34P13.16
